Organism: Homo sapiens
Source: Harmonizome dataset HMDB Metabolites of Enzymes
Set type: metabolite
Association: protein-metabolite associations by manual literature curation
Measurement: association by literature curation

Genes (34):
- MOGAT1 (monoacylglycerol O-acyltransferase 1)
- PNLIPRP2 (pancreatic lipase related protein 2 (gene/pseudogene))
- CETP (cholesteryl ester transfer protein)
- PNLIP (pancreatic lipase)
- MTTP (microsomal triglyceride transfer protein)
- MOGAT3 (monoacylglycerol O-acyltransferase 3)
- CES1 (carboxylesterase 1)
- DGAT2 (diacylglycerol O-acyltransferase 2)
- LIPF (lipase F, gastric type)
- PNPLA4 (patatin like domain 4, phospholipase and triacylglycerol lipase)
- APOA1 (apolipoprotein A1)
- DGAT1 (diacylglycerol O-acyltransferase 1)
- MGLL (monoglyceride lipase)
- CPT2 (carnitine palmitoyltransferase 2)
- LPL (lipoprotein lipase)
- CPT1A (carnitine palmitoyltransferase 1A)
- P4HB (prolyl 4-hydroxylase subunit beta)
- LIPG (lipase G, endothelial type)
- APOC3 (apolipoprotein C3)
- LIPC (lipase C, hepatic type)
- SLC27A1 (solute carrier family 27 member 1)
- APOE (apolipoprotein E)
- CD36 (CD36 molecule (CD36 blood group))
- APOB (apolipoprotein B)
- APOA4 (apolipoprotein A4)
- PNLIPRP1 (pancreatic lipase related protein 1)
- APOA5 (apolipoprotein A5)
- CPT1B (carnitine palmitoyltransferase 1B)
- PLB1 (phospholipase B1)
- LIPE (lipase E, hormone sensitive type)
- PNPLA3 (patatin like domain 3, 1-acylglycerol-3-phosphate O-acyltransferase)
- LIPA (lipase A, lysosomal acid type)
- CEL (carboxyl ester lipase)
- MOGAT2 (monoacylglycerol O-acyltransferase 2)

Gene set: TG(20:2n6/22:2(13Z,16Z)/20:4(8Z,11Z,14Z,17Z))
Link: http://www.hmdb.ca/metabolites/HMDB53532
